# Triglyceride biosynthesis

Organism: Homo sapiens
Source: miEAA, miRPathDB Reactome mature

microRNAs (2):
hsa-miR-10b-5p, hsa-miR-4727-5p
